Organism: Homo sapiens
Source: Gene Ontology annotations
Aspect: biological process
Evidence codes: IBA biological aspect of ancestor; IDA direct assay; IEA electronic annotation; IMP mutant phenotype; TAS traceable author statement

Genes annotated directly (18):
- TTK (TTK protein kinase): involved in, TAS PMID:10366450
- UVRAG (UV radiation resistance associated): involved in, IEA
- KNSTRN (kinetochore localized astrin (SPAG5) binding protein): involved in, IMP PMID:21402792; IEA; IBA
- CHD3 (chromodomain helicase DNA binding protein 3): involved in, IDA PMID:17626165
- KIZ (kizuna centrosomal protein): involved in, IMP PMID:16980960; IEA; IBA
- CEP72 (centrosomal protein 72): involved in, IMP PMID:19536135; IBA
- AURKB (aurora kinase B): involved in, IMP PMID:21820309; IEA
- NTMT1 (N-terminal Xaa-Pro-Lys N-methyltransferase 1): involved in, IMP PMID:20668449; IBA
- CENPE (centromere protein E): involved in, IEA
- ASPM: involved in, IMP PMID:21044324; IEA
- CKAP5 (cytoskeleton associated protein 5): involved in, IMP PMID:14718566; IEA
- SPAG5 (sperm associated antigen 5): involved in, IMP PMID:21402792
- KIF11 (kinesin family member 11): involved in, IMP PMID:14718566
- TRIM36 (tripartite motif containing 36): involved in, IMP PMID:28087737; IBA
- RGS14 (regulator of G protein signaling 14): involved in, IMP PMID:15917656; IBA; IEA
- AURKA (aurora kinase A): involved in, IMP PMID:21820309; IEA
- AUNIP (aurora kinase A and ninein interacting protein): involved in, IMP PMID:20596670; IBA
- AURKC (aurora kinase C): involved in, IEA

Further genes annotated to more specific terms (147):
AAAS, ABRAXAS1, ABRAXAS2, AFG2B, ARHGEF10, BCCIP, BIRC5, CCDC61, CCDC66, CCDC69, CCNB1, CDCA8, CDKL5, CENPH, CEP126, CEP192, CEP57, CEP57L1, CEP63, CFAP100, CHEK2, CLASP1, CLASP2, CLTA, CLTB,
CLTC, CPAP, CSNK1D, DCAF13, DCTN2, DCTN6, DDB1, DLG1, DLGAP5, DYNC1H1, EFHC1, EML1, EZR, FAM110A, FLNA, GOLGA2, GPSM2, GTF2B, HAUS1, HAUS2, HAUS3, HAUS4, HAUS5, HAUS6, HAUS7,
HAUS8, HDAC3, ILK, INCENP, INO80, INTS13, KANSL1, KANSL3, KASH5, KATNAL2, KIF15, KIF23, KIF2A, KIF3B, KIF4A, KIF4B, KIFC1, KPNB1, LIMK2, LSM14A, LZTS2, MAP10, MAP1S, MAP4, MAP9,
MAPRE1, MAPRE2, MAPRE3, MISP, MOS, MZT1, NCOR1, NDC80, NEK2, NEK6, NEK7, NUDC, NUF2, NUMA1, PCNT, PDE4DIP, PIBF1, PLK1, PLK2, PLK3, PLK5, PPP2R1A, PPP2R1B, PRC1, PRICKLE1,
PTEN, PTPA, RAB11A, RACGAP1, RAN, RANGRF, RCC1, RHOA, RMDN1, RPS3, SAC3D1, SBDS, SKA1, SKA2, SKA3, SMC1A, SMC3, SPAST, SPC25, SPICE1, STAG1, STAG2, STARD9, STIL, STMN1,
SUN2, TACC1, TACC2, TACC3, TBCE, TNKS, TPPP, TPX2, TUBB8, TUBG1, TUBG2, TUBGCP2, TUBGCP3, TUBGCP4, TUBGCP5, TUBGCP6, UHRF1, VCP, WASHC5, WDR62, WRAP73, ZNF207

GO term: spindle organization
A process that is carried out at the cellular level which results in the assembly, arrangement of constituent parts, or disassembly of the spindle, the array of microtubules and associated molecules that forms between opposite poles of a eukaryotic cell during DNA segregation and serves to move the duplicated chromosomes apart.
Identifier: GO:0007051
Synonyms: spindle organisation
Parent terms: is a microtubule cytoskeleton organization; is a cell cycle process
Child terms with annotated genes: meiotic spindle organization (15); mitotic spindle organization (105); astral microtubule organization (15); spindle assembly (95); spindle disassembly (3); spindle elongation (12)
